DNAH8-AS1
Homo sapiens, Enrichr library lncHUB lncRNA Co-Expression

Set type: genes whose expression correlates most with the named gene across public RNA-seq samples
Resource: https://amp.pharm.mssm.edu/lnchub/

Genes (100):
ABCC4, ACACA, ADRB1, AMACR, ANO7, ARFGAP3, ARFGEF3, ARHGAP6, ATP2C1, ATP6V1G1, BEND4, C1QTNF3-AMACR, CAB39L, CAMKK2, CANT1, CDK19, CDYL2, CPNE4, CREB3L4, CSGALNACT1, CUX2, CWH43, DHRS7, ENTPD5, ERG,
ERGIC1, FAAH, FBXO25, FOLH1, FOXA1, GLO1, GOLM1, GRIN3A, GUCY1A1, HOMER2, HOXB13, KCNN2, KLK3, KLK4, MIA3, MTREX, NAAA, NAALADL2, NDRG3, NKX3-1, NPY4R, NPY4R2, NWD1, OR51E1, OR51E2,
PABPC1L2A, PABPC1L2B, PDE9A, PDLIM5, PEX10, PGM3, PLA2G7, PLPP1, PM20D2, PMEPA1, PNPLA7, PPM1H, PPP3CA, PRAC1, PRAC2, PRKD1, PRR16, RAB3B, RDH11, REXO2, RFPL2, RWDD2A, SEC22C, SH3RF1, SLC30A4,
SLC44A4, SLC45A3, SMIM31, SPDEF, SPOCK1, STEAP1, STEAP2, STEAP4, TDRD6, TESK2, TMPRSS2, TMSB15A, TRIM36, TRIM68, TRPM4, TRPM8, TRPV6, TUT7, TXNDC16, VSTM2L, ZNF350, ZNF613, ZNF614, ZNF615, ZNF761
